Organism: Homo sapiens
Source: Rat Genome Database disease ontology annotations
Evidence codes: IAGP association of genotype and phenotype

Genes annotated directly (1):
- ABL1 (ABL proto-oncogene 1, non-receptor tyrosine kinase): IAGP from ClinVar; IAGP from OMIM; IAGP from ClinVar PMID:11753652; 3 more

Disease: congenital heart defects and skeletal malformations syndrome
A disease characterized by atrial and ventricular septal defects, with aortic root dilation in adulthood. Failure to thrive is observed during infancy and early childhood.
Identifier: DOID:9004222
Synonyms: CHDSKM
Parent terms: is a congenital heart disease; is a Musculoskeletal Abnormalities
